Organism: Drosophila melanogaster
Source: Gene Ontology annotations
Aspect: biological process
Evidence codes: IBA biological aspect of ancestor; IMP mutant phenotype

Genes annotated directly (5):
- frj (farjavit): involved in, IMP PMID:19864461; IBA
- LPCAT (Lysophosphatidylcholine acyltransferase): involved in, IMP PMID:25491198
- nes (nessy): involved in, IMP PMID:19864461; IBA
- oys (oysgedart): involved in, IMP PMID:19864461; IBA
- por (porcupine): involved in, IBA

Further genes annotated to more specific terms (78):
CG8778, CRAT, Mfe2, Abcd1, laza, Mtpalpha, CG4594, 5PtaseI, CG5265, Etfb, Arc42, mtm, INPP5E, CG4860, ACOX1, CG14411, Hnf4, yip2, CG3632, wun2, CG9547, CG9577, CG11437, CG17026, Sac1,
CG12746, Acat1, CROT, Mulk, CG11426, CG17029, Ocrl, Hacl, wal, CG4598, CG9784, Dci, Abcd3, Ipp, AdipoR, CG9391, Synj, wun, Egm, CG17028, CG5026, CG17597, CG4586, Acox57D-d, Mtpbeta,
Acox57D-p, CG17544, Mcad, CG9389, Pten, Mtmr6, CG7789, Amacr, Echs1, Acadvl, CG6051, Etf-QO, CPT2, rdgA, sp3, CG11438, CG6707, CG11425, whd, CG4592, CG15743, FIG4, CG6805, ScpX, CG31717,
CG17027, CG3699, Acox3

GO term: lipid modification
The covalent alteration of one or more fatty acids in a lipid, resulting in a change in the properties of the lipid.
Identifier: GO:0030258
Parent terms: is a lipid metabolic process
Child terms with annotated genes: lipid oxidation (41); lipid phosphorylation (2); phospholipid dephosphorylation (35)
